neutral lipid metabolic process
Homo sapiens, miEAA, miRPathDB GO Biological process mature

microRNAs (9):
- hsa-miR-4727-5p
- hsa-miR-6738-3p
- hsa-miR-126-3p
- hsa-miR-199a-5p
- hsa-miR-223-3p
- hsa-miR-5001-3p
- hsa-miR-19a-3p
- hsa-miR-33b-5p
- hsa-miR-132-3p
